Organism: Homo sapiens
Source: Gene Ontology annotations
Aspect: biological process
Evidence codes: IDA direct assay; IEA electronic annotation; IGI genetic interaction

Genes annotated directly (3):
- MAPK3 (mitogen-activated protein kinase 3): involved in, IGI with IL34 (occurs in macrophage) PMID:26754294; IEA
- MAPK1 (mitogen-activated protein kinase 1): involved in, IGI with IL34 (occurs in macrophage) PMID:26754294; IEA
- IL34 (interleukin 34): involved in, IDA (occurs in macrophage) PMID:26754294

GO term: interleukin-34-mediated signaling pathway
The series of molecular signals initiated by interleukin-34 binding to its receptor on the surface of a target cell, and ending with the regulation of a downstream cellular process, e.g. transcription.
Identifier: GO:0061514
Parent terms: is a cytokine-mediated signaling pathway
